Gene list: anencephaly
Species: Homo sapiens
Database: Harmonizome dataset HPO Gene-Disease Associations
Link: http://compbio.charite.de/hpoweb/showterm?id=HP:0002323
Set type: phenotype
Association: gene-phenotype associations by mapping disease genes to disease phenotypes
Measurement: association by data aggregation

Genes (27):
B9D1 B9D2 CC2D2A CEP290 CHD7 DACT1 FIG4 FLVCR2 FUZ HOXD13 HYLS1 KIF7 MKS1 MTHFR NDE1 PHGDH RPGRIP1 RPGRIP1L SEMA3E TBX15 TCTN2 TMEM216 TMEM231 TMEM67 VANGL1
VANGL2 WDPCP
